Transcription factor: MLX (MAX dimerization protein MLX)
Species: Homo sapiens
Database: ChEA3 tissue library, heart
Content: genes co-expressed with the factor in samples of this tissue

Co-expressed genes (300):
NFS1, DYNLL2, HAX1, GRPEL1, SDHB, ISCA1, TIMMDC1, ADI1, FXN, MRPS18B, ARMH3, TOMM40L, COQ6, UQCRFS1, PEBP1, SERPINB6, SUCLG1, TMEM120A, C6orf136, CHPT1, ECHS1, HIBADH, ATPAF1, HCCS, UBE2D4,
PCMT1, GOT1, NDUFB10, RSAD1, PDHA1, GOT2, CKMT2, BCL7B, CMC4, MPC2, NDUFAF1, PLPBP, MRPL16, PEBP4, BCL2L2, DBI, SLC25A4, MRPL24, SIRT3, COX10, NDUFS2, LYNX1, ETFA, BCS1L, GTF3A,
MARCHF2, NDUFC1, SPRYD3, DDO, UBL4A, RTN4IP1, BABAM2, NFE2L1, TTC1, SLC25A11, COX5A, ACSS1, TIMM21, GHITM, PNPLA2, BDH1, COX4I1, VDAC1, NDUFA8, PDHB, CHCHD4, RAB6B, HADHB, NDUFB4, DBNDD2,
MSRB2, ACAA2, PHYH, NDUFB9, LDHD, MDH2, UBE2QL1, GATB, ADPRH, NDUFS3, ACSS2, RAB4A, MOCS2, MRPS11, TMEM9B, SDHA, MSRA, C3orf18, CYC1, PARVB, SPRYD7, BSG, PERM1, ATP6V1D, APOO,
DMAC2, TMEM205, MRPL58, PSMD8, AMIGO1, FBXW4, NDUFA6, NDUFA10, COQ3, NDUFA9, SOD1, ECI2, FAM50B, TMEM109, MRPL40, TMEM143, SNAPIN, XTBD1, ARHGAP27, ANAPC16, TIMM8B, HSPB8, SH3RF2, NUDT16, S100A1,
NDUFA12, NDUFB3, REEP5, CDK18, FUNDC2, ALAS1, ATP5PO, EIF4E3, DUSP22, RILP, MRPL33, FDX1, INPP5K, TM2D3, TMEM127, ILRUN, COPS5, DLST, FARS2, SYNPO, CKM, TRIM54, AIFM2, FAM174A, TCAP,
ST6GALNAC2, AP3S2, EFHD1, NDUFAF6, DNAJC19, ABHD10, CUEDC1, SLC48A1, SMIM12, QDPR, HADHA, GYG1, NDUFB5, EIF3K, SYPL1, TACO1, COXFA4, BCKDK, UQCRH, MRPS24, CLYBL, SUCLG2, NDUFB6, MRPS27, DUSP3,
ASB10, ASB8, MRPL34, PCCB, HHATL, FASTKD5, TMEM242, PMP22, GPT, ATP5MC1, CISD1, MRPL20, F8A1, HINT2, ACOT8, RPL3L, TMEM273, MPC1, KIFBP, MCEE, PIGT, VDAC2, PPP1R13L, HARS2, UQCRC2,
MOCS1, TSFM, CH507-9B2.3, KIF1C, IPO13, FITM2, IDH3G, SELENOK, WFS1, PTGDS, NDUFAF4, ATP5PF, IVD, PLPP7, CRYAB, COQ2, PTP4A3, CNBP, SGCG, NDUFA7, CYSTM1, NDUFS8, COX14, MAF1, ACO2,
NDUFB8, SURF1, UBE2B, COQ8A, HIGD1A, KGD4, THOC7, PAQR9, UBE2D1, ATP5PB, CHCHD3, BCL2L13, MACROD1, TTYH2, NIT2, TMEM126A, COX6A2, NINJ1, HMGCL, HMOX2, PPP1R11, NDUFB7, EPN2, DELE1, DNAJA3,
FABP3, RASSF4, COX5B, RILPL1, MGST2, AKAP1, AK3, PARL, AIG1, DCXR, ACOT2, SIRT2, CHCHD10, OSBPL1A, DHRS7B, MRPL38, TMEM203, SLC6A8, TIMM23, TWF2, TAPBPL, COPS7A, LPAR5, MRPL21, PRKACA,
CBX7, ITGA7, LMBRD1, MTERF3, COX6B1, DNPEP, ITPK1, ANXA11, ATP6V1E1, RAB7A, SRL, ECH1, NAXE, NDUFA13, MAPKAP1, CNNM4, HSPB6, TNNI3, SLC35A4, ACAD8, MICU2, GPRC5B, IDH2, ANXA7, PRADC1
